negative regulation of mitotic cell cycle
Bos taurus, Gene Ontology annotations

Any process that stops, prevents or reduces the rate or extent of progression through the mitotic cell cycle.

Identifier: GO:0045930
Synonyms: down regulation of progression through mitotic cell cycle; down-regulation of progression through mitotic cell cycle; downregulation of progression through mitotic cell cycle; negative regulation of mitotic cell cycle progression; negative regulation of progression through mitotic cell cycle
Parent terms: is a regulation of mitotic cell cycle; is a negative regulation of cell cycle
Regulates: negatively regulates mitotic cell cycle
Child terms with annotated genes: mitotic cell cycle checkpoint signaling (69); negative regulation of mitotic nuclear division (27); negative regulation of mitotic cell cycle, embryonic (1); cell cycle switching, mitotic to meiotic cell cycle (2); negative regulation of mitotic cell cycle phase transition (85)
Aspect: biological process
Evidence codes: IBA biological aspect of ancestor; IEA electronic annotation

Genes annotated directly (2):
- BRINP3 (BMP/retinoic acid inducible neural specific 3): involved in, IEA; IBA
- BRINP1 (BMP/retinoic acid inducible neural specific 1): involved in, IEA; IBA

Genes annotated directly: involved in, IEA (8):
ANGEL2, BRINP2, FOXC1, GAS1, HECA, NHERF1, SCRIB, TRIM35

Further genes annotated to more specific terms (102):
- A0ACM8Q8X2
- ABRAXAS1 (abraxas 1, BRCA1 A complex subunit)
- ATF2 (activating transcription factor 2)
- ATR (ATR serine/threonine kinase)
- AURKB (aurora kinase B)
- BABAM1 (BRISC and BRCA1 A complex member 1)
- BABAM2 (BRISC and BRCA1 A complex member 2)
- BIRC5 (baculoviral IAP repeat containing 5)
- BLM (BLM RecQ like helicase)
- BMP4 (bone morphogenetic protein 4)
- BMP7 (bone morphogenetic protein 7)
- BRCA1 (BRCA1 DNA repair associated)
- BRCC3 (BRCA1/BRCA2-containing complex subunit 3)
- BRD7 (bromodomain containing 7)
- BUB1 (BUB1 mitotic checkpoint serine/threonine kinase)
- BUB1B (BUB1 mitotic checkpoint serine/threonine kinase B)
- BUB3 (BUB3 mitotic checkpoint protein)
- CCL2 (chemokine (C-C motif) ligand 2)
- CCND1 (cyclin D1)
- CDC73 (cell division cycle 73)
- CDK1 (cyclin dependent kinase 1)
- CDK2AP2 (cyclin dependent kinase 2 associated protein 2)
- CDK5RAP3 (CDK5 regulatory subunit associated protein 3)
- CDKN1A (cyclin dependent kinase inhibitor 1A)
- CDKN2B (cyclin dependent kinase inhibitor 2B)
- CDKN2D (cyclin dependent kinase inhibitor 2D)
- CHEK1 (checkpoint kinase 1)
- CHEK2 (checkpoint kinase 2)
- CHMP4C (charged multivesicular body protein 4C)
- CLSPN (claspin)
- CTNNB1 (catenin beta 1)
- DACT1 (dishevelled binding antagonist of beta catenin 1)
- DCUN1D3 (defective in cullin neddylation 1 domain containing 3)
- DONSON (DNA replication fork stabilization factor DONSON)
- DTL (denticleless E3 ubiquitin protein ligase homolog)
- E2F7 (E2F transcription factor 7)
- ETAA1 (ETAA1 activator of ATR kinase)
- FANCD2 (FA complementation group D2)
- FBXO5 (F-box protein 5)
- FHL1 (four and a half LIM domains 1)
- FOXN3 (forkhead box N3)
- FZR1 (fizzy and cell division cycle 20 related 1)
- GPNMB (glycoprotein nmb)
- GTPBP4 (GTP binding protein 4)
- HASPIN (histone H3 associated protein kinase)
- HEXIM2 (HEXIM P-TEFb complex subunit 2)
- INHBA (inhibin subunit beta A)
- INIP (INTS3 and NABP interacting protein)
- INTS3 (integrator complex subunit 3)
- KANK2 (KN motif and ankyrin repeat domains 2)
- KLF4 (KLF transcription factor 4)
- KNTC1 (kinetochore associated 1)
- LOC101904477 (ZW10 interactor-like)
- LOC780876 (MAD2 mitotic arrest deficient-like 1 (yeast)-like)
- MAD1L1 (mitotic arrest deficient 1 like 1)
- MEIOC (meiosis specific with coiled-coil domain)
- MIIP (migration and invasion inhibitory protein)
- MRNIP (MRN complex interacting protein)
- NABP1 (nucleic acid binding protein 1)
- NABP2 (nucleic acid binding protein 2)
- NAE1 (NEDD8 activating enzyme E1 subunit 1)
- NBN (nibrin)
- NEK11 (NIMA related kinase 11)
- NME6 (NME/NM23 nucleoside diphosphate kinase 6)
- NOP53 (NOP53 ribosome biogenesis factor)
- PDIK1L (PDLIM1 interacting kinase 1 like)
- PKMYT1 (protein kinase, membrane associated tyrosine/threonine 1)
- PLK1 (polo like kinase 1)
- RAD17 (RAD17 checkpoint clamp loader component)
- RAD21 (RAD21 cohesin complex component)
- RAD9B (RAD9 checkpoint clamp component B)
- RB1 (RB transcriptional corepressor 1)
- RBL1 (RB transcriptional corepressor like 1)
- RBM46 (RNA binding motif protein 46)
- RFWD3 (ring finger and WD repeat domain 3)
- RINT1 (RAD50 interactor 1)
- SDE2 (SDE2 telomere maintenance homolog)
- SPDL1 (spindle apparatus coiled-coil protein 1)
- STK35 (serine/threonine kinase 35)
- TAOK1 (TAO kinase 1)
- TAOK2 (TAO kinase 2)
- TAOK3 (TAO kinase 3)
- TEX14 (testis expressed 14, intercellular bridge forming factor)
- TICRR (TOPBP1 interacting checkpoint and replication regulator)
- TIMELESS (timeless circadian regulator)
- TIPIN (TIMELESS interacting protein)
- TOM1L1 (target of myb1 like 1 membrane trafficking protein)
- TOM1L2 (target of myb1 like 2 membrane trafficking protein)
- TOPBP1 (DNA topoisomerase II binding protein 1)
- TPR (translocated promoter region, nuclear basket protein)
- TRIM39 (tripartite motif containing 39)
- TRIP13 (thyroid hormone receptor interactor 13)
- TSNAX (translin associated factor X)
- TTK (TTK protein kinase)
- UIMC1 (ubiquitin interaction motif containing 1)
- VPS4A (vacuolar protein sorting 4 homolog A)
- WAC (WW domain containing adaptor with coiled-coil)
- ZFP36L2 (ZFP36 ring finger protein like 2)
- ZFYVE19 (zinc finger FYVE-type containing 19)
- ZW10 (zw10 kinetochore protein)
- ZWILCH (zwilch kinetochore protein)
- ZWINT (ZW10 interacting kinetochore protein)
